# (S)-2-hydroxy-acid oxidase activity

Organism: Sus scrofa
Source: Gene Ontology annotations
Aspect: molecular function
Evidence codes: IBA biological aspect of ancestor; IEA electronic annotation

Catalysis of the reaction: (S)-2-hydroxy-acid + O2 = 2-oxo acid + H2O2.

Genes annotated directly (2):
- HAO1 (hydroxyacid oxidase 1): enables, IEA
- HAO2 (hydroxyacid oxidase 2): enables, IEA; IBA

Identifier: GO:0003973
Parent terms: is a oxidoreductase activity, acting on the CH-OH group of donors, oxygen as acceptor
